tRNA methyltransferase activator activity
Rattus norvegicus, Gene Ontology annotations

Binds to and increases the activity of a methyltransferase.

Identifier: GO:0141106
Parent terms: is a enzyme activator activity; is a methyltransferase regulator activity
Aspect: molecular function
Evidence codes: ISO sequence orthology

Genes annotated directly (1):
- Trmt112 (tRNA methyltransferase activator subunit 11-2): enables, ISO
